NR2F2 (nuclear receptor subfamily 2 group F member 2) (part 8 of 8)
Homo sapiens, GTRD 20.06

Method: at least one ChIP-seq meta-cluster of the factor in the promoter, -1000 to +100 bp from the transcription start site

Bound genes, continued:
LGMN, ENSG00000233352, ENSG00000253819, H3C4, ENSG00000266885, SUPV3L1, MFN2, KDM5A, RN7SL797P, NLGN1, OR1L3, AC007029.1, ENSG00000139323, HOXD13, SLC24A4, NPLOC4, RPS15A, TLX1NB, SYNPO, SAXO2, CORO2B, SPATA31J1, SOX10, LINC01852, TATDN1,
DNAJC13, SERPINF1, AC061975.7, PSMB9, RFX7, CHL1-AS1, C1QTNF6, H2BC12, RNF216, MYCT1, ICAM2, TNFRSF10A-DT, SETD6, BORA, CAPZA1, ENSG00000276958, CHML, RTN2, RN7SL644P, DLG4, INVS, ENDOU, PSMA2, ACVR1, NRSN1,
LOC124900330, CFAP251, ENSG00000257599, ENSG00000272662, XTBD1, CAMTA1, OR7A1P, PERP, FAM229B, SPTBN4, CYB5R1, GLRX3, SH3RF2, ENSG00000281548, ENSG00000255051, CCT7, AP004609.3, MAN2B2, NBPF26, TMBIM4, RBX1, TYRP1, SCAMP5, AC008063.2, ZNF790,
AP3S2, ZBTB48, NIT2, TMEM213, RPS6P8, COQ2, GNAS-AS1, RPL7L1P10, WWP1-AS1, METTL18, STARD6, FAM76AP1, ENSG00000231468, POLE2, CDC42EP4, NDUFS5, R3HDM4, SSU72, OCIAD2, ENSG00000279865, CLDN4, FAAH, CDH9, AC022784.3, RPS15AP21,
CYSTM1, TBL1X, LINC02851, CEP85, AC004908.2, THUMPD3-AS1, WDR72, HECTD3, TRIM37, SACS, HPS4, ENSG00000254099, AP000697.1, CNGB1, MANEAL, SIAH2, MAPK1, NSUN7, GAPDH, MAP3K20-AS1, TTC28-AS1, ALDH1A2, MAFG, RSPO4, AC079610.1,
SELENOI, SAXO5, AL139124.1, TNFSF11, HENMT1, ENSG00000231265, ENAH, ENSG00000224256, MICAL1, ENSG00000279794, ENSG00000256825, GCH1, MIR4425, NOMO3, IQCB1, ACACB, CYB561, RRAGC, AL133410.1, Z93930.3, SENP6, AL023803.3, ENSG00000280817, FAM227B, ODF2,
CCT8, CRYBG3, FREM1, AC073389.3, IGKV6D-41, DYNC1H1, SOX9-AS1, ENSG00000251450, ENSG00000187653, LINC01525, GKAP1, LOC101060000, ENSG00000228430, TAB3, ENSG00000228328, MIR4727, ENSG00000256371, DNAAF4-CCPG1, B2M, LOC124903037, ENSG00000273571, ENSG00000277072, CALCRL, GPR166P, BRI3,
SORBS2, ERCC6L2-AS1, FLVCR1-DT, PLAC1, AC116036.2, FPGS, CYP27B1, MBD2, RNF175, DNAJB5-DT, GPR35, ENSG00000267550, ENSG00000264281, ENSG00000262001, LOC124900192, MAPKAPK5-AS1, RGS17, GIN1, CELF5, ENSG00000265179, CAPRIN2, OVOL2, ARHGEF37, AC077690.1, NEURL2,
HYAL3, TAS2R18P, DDHD1, ZNF517, TMEM114, CLDND2, RN7SL346P, SMIM29, ENSG00000272660, CAPZA2, DHTKD1, SMARCD3, ACBD3, HAND2, ZKSCAN8, ENSG00000231702, RAP1GAP, SAMD10, ITGAD, UQCC6, ADD3-AS1, CDK6-AS1, TILRLS, DEPDC1B, IGSF8,
ENSG00000213770, ENSG00000248471, LOC107986178, BACH2, VWCE, LMOD1, ENSG00000240427, MATCAP1, SNORA74, AC007834.1, ENSG00000230138, CCNO, OFD1, AL590235.1, ENSG00000280073, SMC2, ENSG00000267475, GSTM5, CSNK1G2, ENSG00000226965, SPOCD1, PTRH2, WDR1, USP46-DT, PHKB,
UBAP1L, BNIP1, ZFP2, ENSG00000271119, ZNF623, CFAP73, LOC124900469, UBA2, ENSG00000224110, LILRB3, IFT74, ENSG00000256128, RNU6-1179P, DDN-AS1, LOC100422528, ENSG00000261604, GNAO1-DT, ENSG00000240914, DIO3, PABPC1, EDNRA, TFRC, CDH2, CCDC6, FBLN5,
SLCO4C1, PPP6R3, MUC12-AS1, CACNG7, RIOK2, ENSG00000262120, LOC100133252, ARID3B, PCDHGC4, RNU6ATAC9P, LINC01558, ENSG00000277406, CD200, RPL22, AL138831.1, SMAD4, RUFY1-AS1, LINC02870, ZBED1, RNU6-316P, ENSG00000272679, LINC00604, ENSG00000278953, ZNF416, TPM3,
COQ8A, ENSG00000273331, SEMA6D, TRBV11-1, LOC101927259, C1S, MROH1, UBE2G1, ENSG00000279988, AL590822.2, ADH1B, NDUFV1-DT, DLEU2, UBA5, PRR18, RPL22P20, ENSG00000266527, ENSG00000259577, SNORA26, LHFPL3, RPA1, SPTLC2, ALDH1L1, PEX26, ENSG00000275198,
MYH14, PXK, ENSG00000228624, CHCHD7, TMEM132D-AS2, HSPA7, AC011474.2, IL31RA, SNTB1-AS2, TRAJ24, SRSF12, ENSG00000215297, LOC102546299, FBXO32, KTN1, AC096649.1, PRM3, LOC158434, ENSG00000185168, ENSG00000238058, ENSG00000198211, FER, PPP3CB, ATP10D, NME9,
HSH2D, ENSG00000253810, CRNKL1, APP, SLC30A1, CHCT1, SLC27A6, RMND1, ZDHHC14, LOC100421775, MSL1, KMT2A, MAP4K1, SSH3, BSX, NUBP2, ISG15, RN7SKP192, PRKAG3, ENSG00000254103, Z82196.1, PI4KAP2, RPS3AP46, RPS27AP4, GPX2,
IGFN1, HES2, FAM53B, MKRN2, GTF3A, ZNF587, ZC3H12C, GRM8, ENSG00000229616, ENSG00000279133, FXR2, DYNLT3, NMUR1, EFHC1, LETM1, AC026474.1, CDK12, POM121L3P, EXTL1, GANAB, BCAN-AS2, AC104640.1, ENSG00000237458, PSMD3, LINC02189,
PRSS21, CDKL5, MIR4513, ADI1, AJAP1, PLEK2, TTC17, PSMF1, CHAC1, LINC02685, PRKAB1, RPL13AP19, FAABTP, LRRC78P, ENSG00000261067, ATF5, NAPRT, ENSG00000258981, TGFBR1, RPE, PRKCA, ADAMTS14, BICD1-AS1, AFAP1, ENSG00000180867,
RNU6-333P, C8orf88, ENSG00000229498, LOC101930276, H2AC13, SCYL3, AC018635.2, NSDHL, TSPAN3, ENSG00000267827, ENSG00000228174, POP1, AL358472.4, RAB37, SNORA22B, AC009120.2, ZRANB3, GSTT4, CA2, ENSG00000224786, FEM1B, ADAMTS7P1, RASGRF1, C12orf56, DYNLT2,
ENSG00000259707, PCED1B, ENSG00000280178, TTC21A, AP001046.1, FGF14-AS2, RNU6-961P, BRPF3, FAM135B, GMPR2, SNORA21, MTMR3, PSEN1, RN7SL774P, ENSG00000167774, LOC105372705, CRACR2A, BAHCC1, TMEM183BP, E4F1, ENSG00000227492, GSDMD, NOVA1, DTX1, RNU6-1106P,
ZNF865, TRAJ42, LUCAT1, ITPKB, ENSG00000230571, HM13, ODC1, KCNMA1-AS1, NCOA5, RPL17P48, ENSG00000231643, BPNT1, ORC3, NEURL4, SEMA4G, AC005379.1, RNU7-11P, AP000944.1, SGK2, ENSG00000279017, AC023906.3, GALC, LMX1B, AC004528.2, DCPS,
GBA1, CA11, ENSG00000241318, KIAA1614, AC140118.1, TXNDC8, EPPK1, AL161638.1, APOL3, ZNF875, RPL34P9, FRMD4A, REEP4, DUSP2, MRPL37, CEP57L1, NUDCD2, PSCA, SGPL1, CCNA1, ENSG00000281273, SCN4A, CYRIB, PTP4A2, EN2,
CFAP91, SDHC, ENSG00000248767, AC145285.6, UNK, LANCL1, CTNNA1, CSGALNACT2-DT, IL12B, TNK2, AC003991.1, HHAT, HAUS8, FBXL16, PAFAH1B2, AC063976.1, PHTF1, ATP6V1G1, RUFY1, INPP4B, LRRC10B, ENSG00000226767, ANKLE2, AL590133.1, FAM222B,
ZFP30, RPL21P124, UTP14A, LINC03135, EPIC1, TENT5C, PSME3, SUN1, CLCNKA, LINC01816, RNU6-1131P, CA7, AL162713.1, KXD1, ZIC3, LRRC28, AC004156.1, PTGIS, ENSG00000237863, PLA2G12B, SYNDIG1L, LINC01732, LAMB1, EEF2K, PSAP,
SQLE-DT, MDH2, ZNF354A, CCDC59, LINC01483, NUDCD3, CAMK2B, GTPBP2, KBTBD8, RPS4X, ZFP90, ENSG00000103832, LINC01778, IGFLR1, PAQR4, SKOR1-AS1, SMYD3, RNU2-50P, AGXT, ENSG00000105793, MKNK1, AC073641.1, ANAPC10, GTPBP4, RNA5SP497,
DENND2B, ENSG00000274864, LOC100507250, IGFALS, RNF144B, BCL9L, ACTL9, PLA2G12A, RPL21P10, EPHX1, TNKS2, GLYR1, HSPBP1, ENSG00000259319, ENSG00000257345, POLR3K, LINC01336, NACA4P, NDUFA13, TMEM201, THTPA, ATXN2-AS, ENSG00000212127, OSMR, TRDMT1,
BNIP3P9, RIPK4, ENSG00000259349, LINC01553, WDSUB1, ENSG00000268858, ENSG00000233797, ENSG00000271888, ZNF138, TCAP, NSUN6, GLDN, SMARCAD1-DT, USP9X, EARS2, SNTB1, TMA16, TWF1, ATXN7L1, TOR1B, VMO1, SLC12A8, LOC105369885, VPS13B-DT, LINC02831,
SFT2D1, XRCC5, ENSG00000232789, MTX1, ENSG00000254732, LOC105377329, RPS27, DLGAP2-AS1, ENSG00000242759, TRIM16, ENSG00000231625, MT-CO3, HLA-H, FAM76A, ENSG00000234962, FTLP20, MAP3K3, CNR1, ENSG00000274322, DZIP3, C4orf46, LSP1, MED4, ENSG00000259630, ENSG00000253125,
AL110292.1, TRAJ28, MIR3680-2, ENSG00000240995, KANSL1, ENSG00000224078, RPS4XP3, HEY1, EIF2AK3-DT, TMEM107, DAZL, SPAST, ZFP62, LINC00501, RIN1, LOC124900527, SLC25A37, ENSG00000259275, CPSF7, RASSF6, NCOA2, SLC29A1, RPL24P6, LCN2, LPP,
GLT1D1, ENSG00000268173, AL021578.1, AC009093.2, RN7SL126P, ENSG00000281896, RFC3P1, KIAA1671-AS1, C11orf52, MFNG, AP000864.1, ENKD1, ZNF654, ZNF629, ANGPT1, KAT8, ELOF1, IDS, SPTA1, PRORP, HHEX, AKR1C1, RBFOX3, LINC01467, MAP6D1,
LINC02287, TIAM2, METTL1, STK17B, U3, MCOLN2, GNAQ, GADD45G, MIR4478, TRAF3IP2-AS1, SIMC1, MAPK4, RNU6-147P, RBMS3-AS2, MACROD2-AS1, NPR3, ADRM1, AMPD2, AC008966.2, USO1, ENSG00000250982, MIR550A2, MIS18A, LINC01386, SLC71A2,
BAIAP2-DT, TENM4, NLRP10, ENSG00000246560, DNAJC4, TBC1D23, CYP2U1, AC103794.1, CDC26, UBE2D3, MRPL50, CASKIN2, RPL28, SEPTIN5, S1PR5, RANBP9, ABR, L3HYPDH, LINC01511, FAF2, CYBA, ENSG00000271064, SNORD15A, RNA5SP158, ENSG00000266959,
C17orf113, CYP4F2, SLC25A3P1, ZNF582, SLC27A1, VAV2, UBE3C, ARPC3, AC026992.1, NDUFB7, ENSG00000223951, CCDC74A, GLTC1, HNRNPD, HNRNPC, ENSG00000225813, ZNF892, CACNB3, ARL4C, EFNA3, FOXA3, FCRLA, ENSG00000233850, AC124067.4, AC097505.1,
SNX5, RMDN2, PYGO1, HPDL, REEP1, ENSG00000278543, LMTK2, ENSG00000248127, C22orf23, ENSG00000254120, DUS1L, NDC1, ZNF563, AC015977.2, GNS, ENSG00000279581, ENSG00000261431, DGKG, NXN, ENSG00000261071, CDH5, SMKR1, ENSG00000231467, GREB1, USP37,
RNY4P10, NFS1, KDM8, PAIP2B, RN7SL162P, MIR762HG, TCFL5, AP001330.1, RGL1, RTN4R, LINC02271, FAM20B, PAK4, EIF5AP2, SPACA6, RASSF8, ENSG00000279755, IRF4, ABHD15, SGO1, TRIM69, NCK2, AC093459.1, FKBP11, TMEM39A,
AP006621.4, RFESD, ENSG00000232912, ENSG00000273720, CRADD, RAMP2, WIPI2, CASP6, SELENOH, CCNY, ENSG00000223546, LRP10, ENSG00000258186, CTXN1, LATS1, MPP3, DBIL5P, ENSG00000258485, LBX2-AS1, ZNF440, SLC5A6, RNY4P14, AL591845.1, LINC03016, KPNA3,
ENSG00000230521, PEX11A, CYTH2, INPPL1, WBP1, GLOD5, ARMC6, DSC2, PITPNM2, SIRT3, PDZD9, SEMA4B, ENSG00000229582, PTTG1, AL021807.1, SPICE1, GET4, PTK7, AC092171.2, ENSG00000215067, SLCO4A1-AS1, RN7SL494P, AL365295.1, ENSG00000279673, TRPC1,
ENSG00000226900, ENSG00000260443, ENSG00000223745, RAB10, RPL13AP3, CPB1, EXOSC7, AC005229.4, LYAR, SEPTIN12, FRMD6, AC008026.3, KIFC1, ENSG00000264148, PCYT1B, MIR7152, PRRG2, PHF1, ABHD5, SOWAHB, ZAR1L, BRDT, ENSG00000260806, MFSD6L, ACTN4,
CHD1L, SPHK2, SHC4, SEPTIN2, ZFR, DNAAF9, TYROBP, ZCCHC8, VCPIP1, NOSIP, HS6ST2, PLEKHF2, LOC124900217, RSPH4A, ENSG00000278957, HDGF, ARSK, NIPSNAP3A, METTL21AP1, AC005828.3, AC242426.2, LOC100288123, ENSG00000277966, MIR5694, RSRC1,
SAMSN1, AXIN1, DEDD, SRCAP-AS1, FOXO1, ENSG00000226273, SLC9B2, MSMB, LOC100420424, APOLTP, DIAPH1, CELA1, BRD3, LTAP1, TGM2, RALGPS1, CHMP5, TMEM220-AS1, MIR6747, NUP107, AGAP1, RN7SL792P, ENSG00000273851, ZMIZ1-AS1, PHF5A,
ENSG00000233747, LOC101927825, ENSG00000273701, SH2D3A, PDE2A, AC007950.1, KDM6B, RN7SL466P, SLC12A5-AS1, CINP, ROCK1P1, KCNQ1DN, GDPD5, AC027801.3, LOC100130121, ENSG00000279282, ALDH18A1, RBM15, LIN28B-AS1, ENSG00000280087, TRADD, FOXD3, TANK, NREP, ENSG00000267689,
ALAS1, RN7SL387P, PRPSAP2, ADRB3, GARIN1A, UGT2B10, SLC22A9, RNASEH1-DT, LINC00494, WNT7B, ZNF513, ADAM33, LIMK2, VN1R28P, FAH, FGFR1, NCS1, FGG, RNU6-35P, EVA1C, WDR54, ENSG00000229758, NOLC1, SCLY, ENSG00000280254,
CCDC61, PPIL1, AL136301.1, PKNOX2-DT, RNF146, CWC25, ENSG00000262920, CCDC97, KCNG4, LIG1, GRAMD2A, MRPS14, RNU6-769P, ENSG00000220734, KRTAP10-4, EEF1B2, ZNF615, MEX3A, LOC124900883, LINC01635, SLC6A6, ATP6V1FP1, CT70, ENSG00000241146, ZNF880,
ZC3H10, ENSG00000278621, PHLPP2, BAIAP2, AC015917.2, ASPM, ENSG00000231188, ITIH2, STMND1, RNA5SP447, ATAD1, ENSG00000264668, ZNF277, BMP2K-DT, DCLRE1B, MIR5689HG, AL121790.2, PTPN13, ARID3A, GM2A, PES1P2, AC018552.2, ENSG00000260910, GID8, FTO,
SLC39A13, FSIP1, PAFAH2, C14orf132, ENSG00000227893, C1QTNF12, GAPVD1, ZNF737, ZSCAN2, TC2N, AC064807.3, AC097641.2, TSC1, SHCBP1L, FES, UGT2A3, OSGEPL1-AS1, LINC02347, LINC02243, ADAT3, LOC107985532, SBF2, ENSG00000279404, UBA6, ENSG00000260219,
IL5RA, SNAP29, ENSG00000266786, HRH2, PSENEN, LYL1, NCKAP1, ACSS2, TTLL1, CUL2, NEDD9, ENSG00000229862, RPL23AP82, PPP1R9B, TP53INP1, THEM5, LINC01148, FAM171A2, ENSG00000271587, EEF1A1P2, TCTN3, HIPK3, UVRAG, SNORD89, DOT1L,
BUB3, CNN3, ETF1, RNF24, NCR3LG1, LSM3, STXBP5-AS1, COMTD1, EXOG, PACSIN3, AC005789.1, LCOR, FGD4, NSFL1C, GGT7, EEFSEC, CDK11B, TENT5C-DT, AC091212.1, PPIAP50, LINC01547, SHC2, KIF5A, AC015813.1, CDV3,
RNU6-430P, RYR1, AC034206.1, FILIP1L, MTURN, RNU6-634P, AC005342.2, PCOLCE, LARP7P2, CCDC88B, DPRXP2, ENSG00000255356, PEX16, ALS2, CFAP68, AC016588.1, FAM131B-AS2, MAPK9-DT, ADAMTSL5, RAD23A, MIR1915, WDR33, RNU7-151P, ENSG00000223478, RPL35AP,
TMED1, CORO7-PAM16, SLC26A5, MCM10, LOC124902815, ZNF571-AS1, NHEJ1, SACM1L, AC125603.3, TRAF6, IFI16, COL13A1, DUSP22, H3Y1, DEGS2, Z97653.1, KLHL36, SIRAL1, LYRM7, EHD2, GPHN, MTRES1, LINC02554, VAMP3, TERLR1,
TLCD3B, ZNF134, USP16, ENSG00000227709, TMEM129, SYNGR2, MTCYBP42, MGAT3, HOXD10, SLC35G2, PTBP1, IGLV4-69, MIR4659B, LOC101927141, MT1A, LOC101928596, ZNF236-DT, ANP32A, MIR4674, DKK3, IGSF22, CAPN1-AS1, AC020922.4, EGLN3, ZFAND4,
AMBRA1, CLDND1, DCAF12L2, RPL21P40, FUBP1, DHRS11, TMED7, PNOC, PGAP1, EHD4, HOXC-AS2, LIPT2-AS1, ZP3, SYNC, CSNK1D, ITGAE, FUT5, U2AF2, ENSG00000111671, MEN1, TENM2, RAPGEF1, ENSG00000268510, ENSG00000259826, RABL2A,
PHF14, DDX19B, DOCK9, CLK2, AP001172.2, MICALL1, ANKRD13C, PPM1F, RCAN1, COL11A1, SYT5, AL357078.2, AL033528.2, APTX, TMEM65, CHD6, ZNF252P, SLC2A9, BNIP3L, RBAK-RBAKDN, AGPAT1, ENSG00000235371, KIAA1958, ENSG00000232549, EPN1,
KRT8P33, FAM227A, ENSG00000241143, RNU6-834P, POFUT2, LRRC56, CEP170, MAP3K7, ENSG00000272135, MRGBP, ADORA2B, MIR1271, KIF14, JAG1, RUSF1-DT, ALKBH7, AC103996.3, ENSG00000273961, ENSG00000213612, RPL7AP77, ENSG00000235510, H6PD, LINC01993, RAPGEF5, ENSG00000271611,
RNU6-90P, RNU6-1241P, ENSG00000228404, TVP23B, ENSG00000184414, LINC01431, SMIM30, BEND7, TRNP1, PLEKHA2, EPHX3, ALKBH2, RPL32P18, ABCG4, DNAJB12, S1PR2, AL139230.1, KDR, RTEL1, POLR3B, SBK2, LIG4, SRRD, AC072039.2, BEND5,
AL133372.2, INCA1, PENK-AS1, GALNT2, WNT2B, KLHL7, CELA2B, RPS3AP26, MOGS, ENSG00000230852, RAB11FIP4, AL139412.1, ENSG00000263293, PROKR1, OAS1, PNKD, ENSG00000230756, CETN1, LRFN4, CDCA4, AL591848.3, IGDCC3, MAPK9, DDX42, NUP37,
FCN1, MAGEF1, BRD7, AC117500.3, GORASP1, BCL2L10, PPP1R12B, PPP1R7, PABPC1L2B, RECQL4, AC005841.1, ENSG00000257327, RPS20P23, LINC02709, ENSG00000277142, SNAI1, MPZL3, VPS51, KCNQ5, ZFP3, GPRC5B, POU6F1, ENSG00000257303, SPAG7, CBFA2T2,
MKX, GPRC5D, CRKL, TMEM41B, NKIRAS1, MARK4, TLX3, SACK1G, UQCC5, AC005332.4, RNA5SP169, MCMDC2, MIR4519, CIRBP, PAGE4P1, HEPACAM2, RN7SKP118, AC008686.1, ENSG00000278577, LACC1, ARHGAP23, MOG, SNX21, ENSG00000280326, SBDS,
MCM7, MISFA, LGR5, MRI1, TBX3, MRPL20, UCP2, ENSG00000237947, COL4A3, RNU1-67P, RNU6-729P, TRIOBP, ENSG00000182351, ZNF227, LOC340512, HGSNAT, AC015878.2, PLSCR1, C9orf78, AL080276.2, CREB3L1, LINC02097, PYCR3, CSAG1, NOC4L,
RWDD2B, AP1S1, RAF1, FCHSD1, LRRC34, DDX59-AS1, CPZ, SAAL1, ABRAXAS1, DNAJC19, ITLN2, RIC3-DT, MDN1, RN7SL455P, LILRP2, CSF1R, PRODHLP, AC026471.5, ENSG00000226570, SREK1IP1, SLC60A2-DT, FEN1, ENSG00000280004, GPC5, PHACTR3,
RBM27, ASCC1, HNRNPH3, AC068790.6, STYX, AP001363.2, GALM, PAXIP1-DT, ARFGEF1-DT, CPTP, C1GALT1P3, NAA80, KLK9, ZYG11B, AL513327.1, ZNF793, ITLN1, NAT9, TSTD2, ENSG00000249264, ENSG00000244039, TMEM14A, CTDP1, EIF4E, TYW1,
ACSM1, NPAS1, SUGT1, MARF1, IGSF5, AP001372.1, ENSG00000260112, AC009509.2, ENSG00000253237, NFX1, ENSG00000258531, NDUFAF8, PGGHG, KRCC1, GPRIN3, ENSG00000267125, TTC39C, ISG20L2, ENSG00000256007, AC106886.3, KPNB1, FBXO4, CDSN, LINC01101, LXN,
PRMT5, ASPA, GLRX2, MIR149, ENSG00000255875, MESTIT1, SNX31, ENTPD6, GPATCH2L, LINC01902, DNAJC25, GGTLC4P, KIF21A, ZNF433-AS1, LINC01730, LINC01919, AL049597.2, CYC1, MYBPC1, SLC44A3-AS1, DIAPH2, AL136295.7, MCUR1, KCNB1, PHKG1,
USP6, RILP, CDK18, CHD5, AP001160.3, ECHS1, NXNL2, ENSG00000214289, CRTAP, ENSG00000213409, ABCC9, ENSG00000262560, RPS13P2, LINC00303, DNAAF10, VPS45, CLCF1, ENSG00000230910, ENSG00000227482, RABEPK, ENSG00000230558, FXR1, HSPA6, PTP4A3, RBKS,
TMCC2, SEMA5B, TNS2, ENSG00000279284, ENSG00000270729, LOC100128093, CALM2, TPI1, ZNF761, ABCB10, LOC124900394, ISCA2, PSMA7, SIGIRR, CXCL12, SKIL, CD300LG, ENSG00000280032, ARAF, IFT46, PGLS, ZBTB44-DT, FN3K, DHX34, AC108449.2,
RPL5P34, ZFR2, HORMAD2, B4GALT2, CCNYL6, ENSG00000277994, SH3RF3, SYN3, ENSG00000249773, C12orf75-AS1, ENSG00000255182, LINC01093, MARCHF7, MEAF6P1, ITGB2, ZNF767P, ERP44, RNASE11, BTBD2, CAPN9-AS1, TMEM9, SLC38A12, TVP23C, AC110285.5, ENSG00000278665,
ENSG00000235084, PIN1, NKAPP1, RNA5SP257, THAP7, NFATC4, MIR563, PIK3R5, TPM3P9, KIDINS220, LINC02983, ENSG00000275634, PSMG4, TOPBP1, TMEM98, ENSG00000249129, ENSG00000271114, PTPN3, ENSG00000248846, INTS14, ENSG00000271943, ENSG00000271198, AC092944.1, HMGXB4, ENSG00000149557,
PPP2R3C, B3GNT7, ENSG00000281331, POLR3C, MIEF1, BIN2, SPATA31G1, PLXDC1, SIDT1, NFU1, LOC107984851, AGAP3, MDFIC, AL807740.1, SRARP, NHLRC1, CDK15, OLAH, TTPA, ENSG00000273137, ENSG00000227028, MEX3B, AC108488.1, GPT, TMEM221,
POFUT1, ENSG00000116652, RPL26P29, ENSG00000185087, ENSG00000239706, AEBP2, PFKM, MIR99B, GCLM, TJP2, SLC25A13, LOC124902108, PLOD1, ENSG00000215452, AC069213.1, AL133387.1, MRPL2, ENSG00000279555, ENSG00000250329, ZNF570, ENSG00000238275, DAXX, GPR78, CHCHD2, ENSG00000280357,
CDC45, SEPTIN7P9, TM9SF3, VSTM2L, FAM124B, BTAF1, SPZ1, ENSG00000254367, COPS8-DT, KCNK4, FZD8, DPH6-DT, RNF207, HSPA2, HEXIM2, ARHGEF38, ASNSD1, MARCHF8, SLC26A10P, ACSM4, RAB25, ENSG00000260882, MPLKIP, ENSG00000261215, SNORD73B,
WDR62, MFSD6, ENSG00000224407, C20orf141, SARNP, ENSG00000240219, NEIL3, C1GALT1C1, ENSG00000204003, ENSG00000282922, VPS13C, ENSG00000229652, AC005304.1, AP002812.2, ENSG00000279619, MUCL3, LINC02899, CD27-AS1, LOC124901189, ENSG00000231169, ENSG00000257135, RP9, PTPN5, FAM9C, VPREB1,
CA10, SHARPIN, MAP4K2, RASSF1, AKR7A2, CIMIP1, KIFC2, BRSK1, MIR33A, ENSG00000259356, ISOC2, MIA3, TMEM231, LYSMD3, C1orf198, ENSG00000270699, ENSG00000256151, HLA-DOA, BHMT, PFKFB3-AS1, SNORD51, AL117332.1, TMC7, ENSG00000228903, UBE2I,
ARHGEF40, ZFAND5, RTL8A, ENSG00000233673, UBXN7, ENSG00000279629, EDF1, ENSG00000176007, E2F3, ENSG00000133961, SNORA74B, PIP4P2, H3-5, IFIT3, DRAM1, PCSK4, KCNJ11, FGF7, DDX5, AKR1C7P, GXYLT2, AC004471.1, GOLT1A, TTLL12, ENSG00000233008,
COPS6, ENSG00000242737, LARP1, LINC02875, ENSG00000241282, AC012339.1, ENSG00000225760, GAA, AC005096.1, TAX1BP1, MT-TI, TTC24, YTHDF1, GDF9, STOML1, ILRUN, PWWP3B, HMGN1, ENSG00000226954, AIFM3, EWSR1, ENSG00000278993, PUS7, BLTP2, ZDHHC9,
RNF135, CPNE4, KLF1, LOC124906551, ENSG00000274922, ENSG00000259687, AC108051.1, ALDH3A2, VPS8, TIMM23B-AGAP6, SELENOT, PGF, ENSG00000225446, MIR3168, JAKMIP1-DT, AC011462.2, MAPKAPK5, GLIS1, SCARNA12, MRPL2P1, TIGD6, CDYL, ENSG00000224948, AC079336.1, ENSG00000282988,
UTP3, OLFML2A, ENSG00000271369, ENSG00000225969, DNAJC11, ENSG00000230834, TMEM267, CCDC120, MIR5089, CLASP1, MTCP1, CCL27, ZNF688, IGSF9B, ING2, DMGDH, GNPTG, FGFR1OP2, LINC02669, COX18, AC118754.2, FRAS1, AL355300.1, LOC400347, IFT25,
ENSG00000249360, GREM1, JAGN1, STAT5B, PIWIL1, ENSG00000226644, SH3TC1, ENSG00000236318, ENSG00000252787, ENSG00000278822, PCK2, FBXO47, MIR181C, AC009522.1, PRIMA1, ENSG00000259591, NEK8, AC079598.1, PTPRN2, CYCS, OTOF, KCNAB3, ENSG00000260565, IGFL2-AS1, EXOC1,
TPSP2, AC018521.6, LINC01781, RCC2-AS1, MYL12B, EFCAB6, RBP4, KIZ, SLC1A3, NUP98, INPP4A, ENSG00000273084, C1QTNF7-AS1, NDUFB9, FRYL, UGT2B11, DYNLT2B, ZNF10, VCP, PDE4A, ZNF728, TSLIG2, AC027682.4, ARMH1, ENSG00000267881,
DDX1, AL596442.2, MAP1S, CDKN1B, TMEM209, VPS33A, AL137009.1, PPM1K-DT, PGLYRP2, ENSG00000178734, PRPF19, FAM20C, CYP46A1, CACUL1, SLC15A4, ENSG00000260641, PUS7L, SAA2, ENSG00000279605, AHCYL2, ZNF224, RCBTB1, DDX23, Z99716.1, AL117348.1,
STK3, PAM16, LOC105370781, ZNF512, DENND5B-AS1, CPSF1, FBXW2, SUMF2, RORA-AS1, USP40, BIRC2, GADD45GIP1, PPDPF, ESPL1, SLC5A3, ENSG00000271707, AC069120.1, AC015849.2, ENSG00000240695, OR51G2, WRN, ENSG00000236445, ZFAND1, NDUFA9, ENSG00000239995,
ENSG00000175170, TDRKH-AS1, TFB2M, ENSG00000259685, PGAM1, POFUT3, ZFHX2, AC027307.1, ENSG00000257199, RN7SKP91, SLC22A17, IQSEC2, ENSG00000278778, PTPMT1, GDI1, ENSG00000219891, COXFA4L3, ENSG00000234336, STUB1, RNU6-1304P, ENSG00000267376, VPS37C, ENSG00000272677, ENSG00000277109, KMT5A,
LEPR, TBC1D8, MIR1290, PRRG3, TPRG1L, SMAD7, VSTM2B-DT, RPS8P6, HS3ST4, RNU6-874P, AL133355.1, ENSG00000271853, CENPT, CEP131, ENSG00000279143, MIR3665, NUCB1, GRIP2, C14orf39, PHF7, AC099508.1, ENSG00000248375, CAV2-DT, RAB6A, HSPB6,
ENSG00000178660, GAS8-AS1, PEX14, ENSG00000237525, NDRG4, ZFP28, LINC00543, AC004691.1, KCNS3, DNM1, ANKFY1, SLC37A4, SETDB1, ENSG00000228044, ENSG00000273015, STXBP4, AC016737.1, NGB, SMIM19, CD274, ZNF674, ENSG00000258128, PPFIA1, AGFG1, TMEM87B,
ARHGDIG, DPF3, ENSG00000233780, MORC2-AS1, FPR1, TTC7A, MAHAC, HAAO, APC, ENSG00000259557, GRHL1, MIR100HG, GRK3-AS1, ENSG00000224505, ELOVL2, ENO1, FLCN, ENSG00000225549, FLJ13224, FLYWCH2, GCSAML, LOC124904544, ROR1, SNORD38A, ENSG00000279573,
ERH, ANKRD10, AC093072.1, LOC124900530, TMEM164, SPATA24, SYNE1, RNF157, ENSG00000272282, FAS, TBX4, CHST15, CDK11A, RBM17, GRIA3, ANAPC16, FAM219A, ENSG00000283366, RBPMS-AS1, ENSG00000261884, AC011840.3, ERVE-5, TP53I11, ENSG00000271855, ENSG00000233581,
STX16, PGPEP1L, RASGEF1A, LOC124903523, RNU4-16P, STMN3, LOC101929536, ANKDD1A, ALYREF, PADI4, YWHAE, PRDX2, ALDH1A1, AL500522.1, ENSG00000263620, RNASEH2A, AC121757.1, AC110769.1, QTRT1, AC006064.5, GATA1, CITED4, DEGS1, ENSG00000279698, C17orf67,
SIPA1L1-AS1, CYP4F11, EIF2AK1, HOTAIR, ENSG00000279121, PHC3, TMSB10, SNORD12B, CARMIL3, SUMO1, MAP3K1, ENSG00000245112, HELQ, CD93, PLEKHG3, TFF1, TUT4, AC124057.1, STAG3L5P, MIR4766, NREPP2, TLN1, AL358613.2, DENND11, LINC00174,
ENTPD2, FKBP3, SSTR4, MSI2, ENSG00000244300, RPL21P128, ENSG00000270249, NIPSNAP3B, ENSG00000272502, CD59, HSD17B1-AS1, FCGRT, MAP4K3-DT, ENSG00000224321, AC108482.1, ENSG00000256646, GRPEL1, RPL19P9, PHYH, ZSWIM9, RAB4A, AL118558.4, RNU6-1256P, TSEN2, CKB,
SLC17A8, DENND4C, SMARCAL1, MSANTD2-AS1, ENSG00000133808, RNF41, HNRNPUL1, ERICH1, MIR6720, CIBAR1, DENND1B, MT-TQ, ST8SIA4, ENSG00000246323, AL390866.1, ENSG00000258774, PRR13, TUB, GLOD4, DIP2B, RSL1D1, FGF19, THSD4-AS1, ESRRG, EIF2B5,
XXYLT1, NALT1, NDUFAF2, CYBC1, TSKU-AS1, TOX, CDC42BPG, CSNK2B, ATP4A, ATP9A, SMPD2, PLSCR2, LRMDA, SIAH1, DOCK5, DSG2, UBE2L6, MICA-AS1, AC092720.1, RPS9P4, IZUMO3, SLC9A3P2, FCSK, NCOA7, NCOA4,
LOC105379109, IPO7, C3AR1, ZC3H7B, MAP4, ENSG00000269749, SPIRE2, AK6, HOTAIRM1, AC022182.1, HSD3B1, MIR942, ENSG00000241990, ZBTB7A, MIR217, PSTPIP2, TRMT13, PHC2, RNF7, CBLN3, PCP4L1, NDUFB10, CCDC9, ABHD14A-ACY1, TPTE2-AS1,
CDK3, PADI1, AL645939.4, ENSG00000183586, MIR3928, RAD23B, ORC5, ENSG00000250938, CMC1, DHX40, RPRD2, ENSG00000257342, CFAP45, LOC124902453, HSP90AB1, AL033379.1, METTL9, SEC61G-DT, LINC00667, LINC02882, IGFBP4, ZNF362, ENSG00000229647, ABCC8, ENSG00000255121,
VWA3B, BCKDK, PBX3, ZNF503-AS2, ZNF782, PDLIM5, AL359710.1, ENSG00000228966, TPR, THAP1, ENSG00000223650, SLC13A5, ENSG00000243024, ENSG00000253959, AL356752.1, OSBPL1A, RAB22A, HBP1, ENSG00000274520, PAICS, B4GALNT2P1, FOCAD, ENSG00000235491, INSC, DDI2,
UBE2R2, ZNF213-AS1, ENSG00000213438, TMEM79, AC008705.2, ENSG00000237004, KL, OSTM1, BMPR2, PAN3, SLC40A1, SULT6B1, AC023194.3, ENSG00000279462, GYG2, ATP6V0E2, KCNJ5-AS1, PAPSS1, ERI3-IT1, CLOCK, ENSG00000259923, MRPL19, CWC15, TCF19, ENSG00000253882,
RPL21P67, ENSG00000259943, SYT8, MNT, DLEC1, SF3A3, VPS25, METTL22, RGMA, NR2F2-AS1, HOOK2, KCND3, PPP4R4, PYY, RNU6-1073P, TUBB4A, ENSG00000258017, ME3, ARF3, FKBP5, MICU1, LEFTY3P, SEPTIN4-AS1, NEK10, BLTP1,
SLC35A4, MARK2P5, YARS2, RHOJ, MSX1, RTL8C, ARHGEF19, DTX3, TBP, SLC25A18, NRL, CCDC110, ZNG1E, ENSG00000145979, PDZK1IP1, LINC00473, MIR7973-1, PAPOLB, TMPRSS11F, FASTKD5, LOC101929566, ZDHHC6, ENSG00000258611, NME7, MIR6853,
CD84, CHSY3, POLG, RCC2, CAMK2N2, ENSG00000269811, MIR5696, ENSG00000281881, DHX33, THUMPD3, SLC1A7, FXYD6-AS1, MIA2-AS1, ENSG00000224063, ENSG00000244541, ENSG00000255585, AC010320.1, ENSG00000249319, ENSG00000224727, MRPL34, PICSAR, MIR5699, snoZ196, CDC42EP3, FASTKD2,
ENSG00000265136, AP003119.3, PARM1, SORL1, TAF6L, USP24, AL157832.1, ENSG00000276722, AL136376.1, RBM18, MEF2A, RAB3IL1, ENSG00000224579, BSDC1, AC007314.1, AMZ2P1, AL358332.1, PPT2, ENSG00000253438, SNX4, ENSG00000271022, RPL39P16, ZHX2, C1orf167, NFIX,
ENSG00000277611, ENSG00000224669, ENSG00000273432, RNA5SP103, LOC105374780, MPI, DOC2A, AC005332.1, AGFG2, FFAR2, AL356859.1, ENSG00000250496, LRIT3, RNA5SP18, TRIP10, SLC25A16, ENSG00000252139, ENSG00000270607, TMEM255B, LYLDT1, LOC124903615, MIR1252, TELO2, ARSL, PISD,
HAPLN1, SNHG18, EEF1AKMT3, AC053503.5, ENSG00000263020, ENSG00000179967, PRICKLE1, ENSG00000279917, SPIN3, ENSG00000228191, ENSG00000259404, ENSG00000269458, UBE2C, AC005519.1, EN2-DT, PPP2R5E, KDM7A, ZNF860, RIPOR3, KRT39, ENSG00000280277, FAM181A-AS1, SYAP1, SCYL1, CD99P1,
DCXR, TXNDC12, NAP1L1, MATR3, YTHDC2, TEX261, TMCO6, SOST, DIXDC1, CDKL1, ZNF133, PRMT2IP, ENSG00000223782, ATP5MF, TMEM156, RPL23AP77, MIR3141, UBP1, AC022182.2, U62317.1, USP12, F2R, TERF2, ENSG00000123009, IMMP2L,
KCNN4, CCDC186, SLC26A8, UFL1, ENSG00000258813, GATB, BDP1, AC068389.2, CRPP1, TBCD, NPPA-AS1, AC023983.2, AL137027.1, ATP13A1, AF111169.2, AC091045.1, CTNNBIP1, ENSG00000273154, AKAP11, MIR602, AC067750.1, CNOT11, LOC112268136, PDZD8, IL5,
ELANE, LINC01681, GPRC5D-AS1, LINC01410, PTPN14, ZSCAN20, CHERP, ENSG00000233999, PRDM11, ARHGAP26, AL512604.3, LNCPRESS1, TRIM24, RPL9P25, LINC00426, HMGA1, B3GNT5, CAPN2, P2RY6, SRI-AS1, TEDC1, ENSG00000279125, RRP12, MIR1203, TMEM126A,
EVI2B, FKTN-AS1, KCTD13, CBFB, ANGPTL6, AKAP10, LINC01176, IFI27L2, DNAJB5, C1orf105, LINC00052, FADS3, GNB5, ENSG00000273259, JHY, EIF4A1, TRIM68, SPRY2, ENSG00000105988, CACNA1A, KMT2E, NPNT, LATS2, PLEKHM1, MIR583,
ENSG00000272508, LOC105372295, METTL23, VPS37B, ZNF697, CIRSR, ENSG00000280170, NCAM1-AS2, LINC02965, IL17B, ENSG00000221571, SLC17A7, RPS7, CARF, TBC1D22A, ABHD8, IRAG1-AS1, ENSG00000267173, ZSCAN5A, BARX1, TMEM41A, ARMC12, ENSG00000231170, CYP11A1, KHSRPP1,
ZFP91P1, LINC00870, ACRBP, ENSG00000259700, PDAP1, NAA10, ENSG00000267360, BRD9, SACK1C, SIGMAR1, IGLV1-51, CD302, ARMC8, DLK1, MTTP, RASD1, WNT10A, RGS9, ENSG00000257839, RNU6-189P, IFI27, PRDM4, RNA5SP87, ZNF271P, MEF2C-AS2,
IBA57-DT, KRTAP5-11, ENSG00000233966, LINC02055, LINC00592, SUPT5H, PZP, RSPO1, NAPB, RUVBL1, AC004839.2, ZFYVE1, CD82, WT1-AS, ADAM17, MDS2, TTLL3, ENSG00000239528, FTH1P6, SEC14L1, ENSG00000255234, MAP7, ENSG00000272162, PI4K2B, UBAP1,
UQCRH, AC005332.2, TTC27, ENSG00000250654, ENSG00000176124, LINC01647, SPAAR, SPRY1, KATNBL1, LOC124904585, KDM4B, ENSG00000248711, ENSG00000250727, RCN1, ANLN, RABGAP1, WDHD1, ENSG00000281641, LPGAT1, PAX6, NIP7, RNA5SP190, LOC100420966, NCOR1, RNA5SP399,
ENSG00000151327, ADGRB2, GAD2, PHYHIP, PDE5A, ZBED2, USP54, LAP3P2, FAM185A, ENSG00000205488, BCL9, AC100778.3, LAMA1, LAS1L, SLC49A4, ENSG00000242387, CLVS1, LRRC32, CELA3A, TSN, MLLT10, AC105429.1, PES1, TDRD1, LINC01708,
TMED5, FARSB, LINC01359, ZNF823, GPRIN2, GUCY1B1, SMARCAD1, EIF2B3, B4GALT5, PRDM14, UBE2O, AL034428.1, ENSG00000257488, GPR152, USP15, ENSG00000254871, AC073050.1, LOC100419293, DAPK1, TBC1D30, FIGNL1, XRCC4, LRP11, AC233266.2, ZNF24,
MFF, AC073655.1, TNFAIP3, PLP1, PICALM, ENSG00000268790, MIR3663, NFATC3, SLC30A9, ALDH4A1, ENSG00000213297, INPP5J, GRM2, AC004825.2, BID, PGM3, SHF, ENSG00000256594, ENSG00000233117, KBTBD6-DT, IL16, C1QTNF7, LINC01342, LAMC3, MRPL36,
ENSG00000230309, ENSG00000204196, STOM, USP43, MIR4648, ENSG00000224324, SMAD6, ENSG00000228502
